developmental cell growth
Mus musculus, miEAA, miRPathDB GO Biological process mature

microRNAs (2):
mmu-miR-27a-5p, mmu-miR-1949
